Organism: Mus musculus
Source: miEAA, miRWalk GO mature

microRNAs (13):
- mmu-miR-24-3p
- mmu-miR-9-5p
- mmu-miR-26a-5p
- mmu-miR-149-5p
- mmu-miR-181a-5p
- mmu-miR-19b-3p
- mmu-miR-223-3p
- mmu-miR-324-3p
- mmu-miR-7b-5p
- mmu-miR-425-5p
- mmu-miR-142a-3p
- mmu-miR-34b-5p
- mmu-miR-136-5p

microRNA set: GO0016849 phosphorus oxygen lyase activity
